L-histidine transmembrane transporter activity
Gallus gallus, Gene Ontology annotations

Enables the transfer of L-histidine from one side of a membrane to the other. L-histidine is 2-amino-3-(1H-imidazol-4-yl)propanoic acid.

Identifier: GO:0005290
Parent terms: is a aromatic amino acid transmembrane transporter activity; is a basic amino acid transmembrane transporter activity; is a L-amino acid transmembrane transporter activity; is a azole transmembrane transporter activity
Aspect: molecular function
Evidence codes: IBA biological aspect of ancestor; IEA electronic annotation

Genes annotated directly (3):
- SLC15A4 (solute carrier family 15 member 4): enables, IBA; IEA
- PQLC2 (PQ loop repeat containing 2): enables, IBA; IEA
- SLC7A1 (solute carrier family 7 member 1): enables, IEA
